# regulation of cell-cell adhesion

Organism: Gallus gallus
Source: Gene Ontology annotations
Aspect: biological process
Evidence codes: IBA biological aspect of ancestor; IEA electronic annotation; ISS sequence or structural similarity

Any process that modulates the frequency, rate or extent of attachment of a cell to another cell.

Genes annotated directly (6):
- ADAM8 (ADAM metallopeptidase domain 8): involved in, IBA; IEA
- CD24 (CD24 molecule): involved in, IBA
- EFNA5 (ephrin A5): involved in, IBA; IEA; ISS
- EPHA7 (EPH receptor A7): involved in, IEA; ISS
- EPHB3 (EPH receptor B3): involved in, IEA; ISS
- RAP1GAP1 (RAP1 GTPase activating protein 1): involved in, IBA

Genes annotated directly: involved in, IEA (10):
FUT7, JAK2, TYK2, PKP1, ZDHHC2, PODXL, SRC, EPHA3, SFN, PKP3

Further genes annotated to more specific terms (185):
RASAL3, PTPRC, A0A8V0YNK0, BMP6, RHOH, PIEZO1, CHST2, ST3GAL4, SOX9, A0A8V0XY91, EPCAM, FGA, OPA1, IL15, ANXA1, KLHL22, NCK1, IGF2, CD28, ZMIZ1, MHCY2B7, LAG3, HSPH1, BTNL13, PRKAR1A,
HHLA2, RIPOR2, B2M, PPARA, RGCC, MAGI1, BTNL14, BMP7, BMP2, ADGRG1, CD3E, LCK, ETS1, RASGRP1, DMB2, A0A8V0YKA4, FBXO38, FUT4, IL12A, PIK3R6, CDH1, RUNX3, CAV1, UFL1, TNFRSF21,
C1QTNF1, PCK1, TRPV4, PTPN23, RC3H2, JAK1, ADIPOQ, CTNNB1, PRKCA, NCKAP1L, SOX12, LOC101748987, LOC101751912, CD9, JAK3, PPM1F, AKNA, GPNMB, SKAP1, ZBTB7B, PTPN22, BCL6, CDH2, DOCK8, IHH,
LAPTM5, IL6ST, GATA3, BMP4, TMEM131L, JAG1, BTNL15A, FERMT3, VSIR, CBLB, A0A8V0X9R3, BG3, CSK, DLG5, LGALS3, DUSP10, ADA, EMILIN2, LOC107050724, A0A8V0YHD2, P23068, DMB1, TNFSF11, TBX21, HAS2,
ZC3H12A, CELA2A, YWHAG, RC3H1, NEXMIF, NFKBIZ, IGFBP2, APOA1, BG1, CBL, SYK, BG8, BRD2, FGL1B, IL10, ZNF703, THY1, RARA, NF2, RAG1, CDH7, FYN, SWAP70, EP300, PRKCZ,
MMRN1, IGF1, FGB, CD81, CD5, IL12B, MDGA1, SDC4, ICOS, SCRIB, PRKCQ, ARG2, PAG1, NFAT5, SHH, CEBPB, HSPD1, MOG, CRTAM, MEGF10, TFRC, DMA, MHCY2B2, SH2B3, NR4A3,
A0A8V0YZH6, FADD, PTPRU, WNK1, BLB2, TRAF6, PCASP1, BGV, PPP1R36, VTCN1, CARD11, MHCY2B1, DENND6A, BLB1, ASCL2, ADAM19, AMBRA1, LOXL3, VPS33B, FOXJ1, IRF1, ASS1, PDPN, FGG, CD47,
GLMN, EPHA4, BG5, NOTCH1, DUSP3, ABL1, GCNT1, CD276, IL2RA, GLI3

Identifier: GO:0022407
Parent terms: is a regulation of cell adhesion
Regulates: regulates cell-cell adhesion
Child terms with annotated genes: negative regulation of cell-cell adhesion (69); positive regulation of cell-cell adhesion (110); regulation of cell-cell adhesion mediated by integrin (8); regulation of homotypic cell-cell adhesion (16); regulation of heterotypic cell-cell adhesion (12); regulation of calcium-independent cell-cell adhesion (1); regulation of cell-cell adhesion involved in gastrulation (5); regulation of synaptic membrane adhesion (1); regulation of leukocyte cell-cell adhesion (140); regulation of homophilic cell adhesion (1); regulation of cell-cell adhesion mediated by cadherin (9)
